Organism: Mus musculus
Source: Enrichr library MGI Mammalian Phenotype 2017
Set type: genes associated with a phenotype

Genes (12):
Dnah11 Cited2 Rfx3 Pkd2 Foxh1 Mgrn1 Wdr62 Odad2 Dnah5 Cfc1 Pcsk5 Lama5

Gene set: MP:0000650 mesocardia
